GO term: inosine biosynthetic process
Species: Bos taurus
Database: Gene Ontology annotations
Description: The chemical reactions and pathways resulting in the formation of inosine, hypoxanthine riboside, a nucleoside found free but not in combination in nucleic acids except in the anticodons of some tRNAs.
Identifier: GO:0046103
Synonyms: inosine anabolism; inosine biosynthesis; inosine formation; inosine synthesis
Parent terms: is a inosine metabolic process; is a purine ribonucleoside biosynthetic process
Aspect: biological process
Evidence codes: IBA biological aspect of ancestor; ISS sequence or structural similarity

Genes annotated directly (3):
- ADA2 (adenosine deaminase 2): involved in, IBA
- ADA (adenosine deaminase): involved in, ISS; IBA
- MAPDA (N6-Methyl-AMP deaminase): involved in, IBA
